Organism: Homo sapiens
Source: Enrichr library Rare Diseases AutoRIF ARCHS4 Predictions
Set type: genes associated with a disease
Resource: https://amp.pharm.mssm.edu/geneshot/

Genes (200):
SERPINA5, SDS, C6, ORM1, APOA5, ITIH1, HGD, AGXT2, DPYS, ADH6, ITIH4, C1R, PXDC1, PLG, APOH, CYP27A1, BAAT, MTND4P20, ITIH3, UGT1A3, SERPIND1, SLC22A1, SLC22A7, F9, AFM,
UGT2B4, HPR, OAF, ASGR2, MST1, CTSZ, ANGPTL3, SNX9, PROC, APOC3, ARHGEF10L, ANG, ADH1B, CPN2, ACSM2A, SLC25A47, C5, SERPINA11, BHMT, PAH, CYP4A22, CERS2, CFHR2, TOM1, SLCO1B1,
ABCG8, SERPING1, OTC, AOX1, EPHX1, PLGLB2, C8B, MBL2, AGT, LRP1, F13B, C4A, MST1P2, SEC16B, ADH4, MAT1A, SPSB1, UGT2B7, GBP7, GLUD1, F11, PRODH2, CYP4A11, LAMP1, ALDH4A1,
C9, F7, FGA, FAM20C, GYS2, AKR1C4, OSGIN1, BHMT2, C3P1, CFHR3, ABCG5, G6PC1, GRN, SERPINA7, HSD17B6, GJB1, TNS3, PLAUR, CFH, CFHR5, HRG, NUCB1, SLC10A1, UGT2B10, UROC1,
F2, GRINA, C2, SERPINA4, PLEKHM2, RRBP1, TF, PC, SERPINA1, AGXT, CPB2, HPD, C8A, AMBP, PON1, TMPRSS6, HAO1, ITIH2, MGAT1, MMP14, RP5-966M1.6, CYP2C8, TDO2, CYP2D6, ABCB4,
GLYATL1, ADH1A, KNG1, F12, ICAM1, SDF4, ARG1, FGG, EHHADH, HPN, NAGLU, ALB, PLXND1, IER3, ORM2, HPX, NID1, HP, CFB, SLC2A2, ASGR1, ABCB11, TSPAN4, CYP2A6, GLYAT,
BOK, XXBAC-BPG116M5.17, FGL1, NECTIN2, HAO2, C3, RP4-608O15.3, ATRN, SAA4, H6PD, FMO3, GCKR, SLC38A3, GLYCTK, FTCD, CYP8B1, STEAP3, CFHR4, CYP2E1, TAT, APOF, MMP19, SPHK1, INHBC, EPOP,
P4HB, TRIP10, AMDHD1, SERPINC1, HGFAC, FGB, SRC, APOC2, ACSM2B, APOC1, CYP2C9, VTN, C4BPA, APOC4-APOC2, ACOT12, GNMT, SERPINF2, SLC39A14, UGT1A4, ACSM5, ACOX2, APCS, PFKFB3, CFHR1, C1S

Set: Congenital arteriovenous shunt
